Organism: Homo sapiens
Source: Harmonizome dataset COSMIC Cell Line Gene Mutation Profiles
Set type: cell line
Association: gene-cell line associations by mutation of gene in cell line
Measurement: gene mutation by data aggregation

Genes (413):
COL15A1, BAHCC1, RPL17P39, CYGB, EPHA6, CSPG4, PDE8A, KLC4, ZNF85, DNAH12, CALB1, ANKRD55, SPON2, GLUD2, OTOF, TLR4, ZNF716, ANP32B, TAF1L, ZNF385B, KCNH1, PXDNL, KLHL29, TTN, SACK1C,
OR52H1, FZD4, SLC25A13, AMOTL2, RNF181, SRGAP3, SLC38A12, DDX60, CEP135, STAC, MUC4, PDHX, CFAP65, PTTG1IP, LILRA6, APBB3, FUT6, FREM1, MYLK, DOCK10, NRCAM, USP31, PHF20L1, DAPK2, ACBD4,
KIF18A, LRCH1, WHR1, KIAA0232, ALDH1A2, ST14, XIRP1, HTR3B, VCAN, MSR1, DGKI, PRR22, TNIP1, SPEG, IGF2R, CYSLTR1, CEP164, MUC5AC, TERT, MTOR, TP53BP1, SLC7A2, ADH6, LYST, RSF1,
ENTPD1, TDRD6, CDH18, ADGRB2, KANK4, AKAP3, GALNS, DDX17, HECW1, PLA2G4E, GPATCH2L, EIF4G1, PCDHGA5, NPHP3, CYB5R3, ESRP2, MRPL44, MUC5B, AQP7, RETREG1, EGLN3, CCNG2, SPATS2L, TNFAIP3, MAN2A1,
ADAM33, SASH1, PHOX2B, CYP4A22, FOXP2, HASPIN, ZSWIM2, FNDC3B, HIP1, CSAG4, CACNA1I, ANK3, TTK, SNAP47, AARS1, KDM3A, HCFC1R1, RCC2, TRMT11, NR2C2, ZNF177, MLN, PITPNM3, TKTL2, FSD1L,
CHKA, ADAMTS19, DNAJC24, IRF2BPL, COMMD4, RTP1, OR4S1, TET3, ABCF1, LINS1, PRDM1, HS3ST5, BAIAP2, SLC6A15, HERC2, SLC38A9, NRG1, PLEKHH3, EIF3C, ESYT3, ERRFI1, FRMD3, DRC9, FCHO1, MAGI2,
ZFHX3, PLG, AGMO, HNF4A, NVL, COL23A1, PSAP, PLCL1, FN1, TADA2A, RUNX1T1, TNS1, STK11IP, CDKN2A, NAA16, FUCA2, ESCO1, SNW1, PBXIP1, COL6A6, A2M, TDRD1, TBC1D10C, AZGP1, YBX1,
BAZ2A, SYVN1, IRAK2, MITF, ZNF256, SECISBP2, TEX14, ENPP3, ZSWIM4, IMPG2, TIE1, RRBP1, NEDD4L, LAMB4, WDR49, SGSM1, DTWD2, WDR90, ZCCHC3, MUC16, DNAH3, ZNF155, EPS8L3, PPP4R3A, COL7A1,
APC2, RELB, LATS1, CATSPERB, OPTC, ADAMTS15, KITLG, GJC1, CSMD3, INO80E, ATP13A1, SH2B1, GIGYF1, ZNF606, AFF2, ARHGEF33, SMAD4, THSD4, ZDHHC11, FUBP1, CLCN2, VPS33B, GPAM, SHOX2, MSH2,
SPATA13, WDR24, POTEH, FLOT1, RPS6KA2, GLI2, SLC25A41, SFSWAP, PPRC1, COL6A3, HSPBP1, CSHL1, LIPH, DNAH6, ZFHX4, CC2D1A, FASTKD3, CALCA, CCDC136, NELL2, TOX2, JAG2, LMAN1L, OTUD4, HAUS8,
RPE65, RNF213, PLEK, GLYR1, MBLAC2, PRMT7, SLC25A23, LONP1, PLSCR5, TRIO, PRICKLE4, SKOR1, MYO1A, TSHB, NDUFAF1, ZNF233, ZNF43, CPM, MLXIPL, TTC1, BIRC6, DPYS, ABHD16A, RTN4RL2, OR1S2,
KRI1, SRCAP, PRUNE2, DICER1, GFPT2, CNDP1, BROX, UPK2, USH2A, DLG2, WIPI1, CTDNEP1, GNA12, STXBP1, IDO1, ZNF268, SI, WHAMM, EVC, ABCA8, ARHGAP20, NAIP, OR1Q1, ANO6, TCEANC2,
OR2V2, PPP1R26, HMGCLL1, TMEM108, ATP7A, BTNL2, SCN3A, AKR1A1, GBP1, B3GNT8, WNT2B, PITPNM1, GLI4, DOK6, CAT, PLEC, TENM1, PTK2, OR2T2, ZNF729, GH1, UNC5D, GATA6, GPX3, ACOT11,
KTN1, TRPT1, NFE2L3, PLXNB2, SH2D6, MED27, ANKAR, FBLN1, CGB7, CEMIP2, VPS41, ZNF12, ANO1, KIF5C, DUSP4, AHNAK2, KMT2C, CPNE6, TRMT2A, GRIN2D, ANKRD30B, BCL7C, ERAL1, EPHA8, TRIOBP,
ZNF446, PGBD4, TSPAN17, ATR, MED23, FKBP5, SERAC1, TBCE, FLG, ARHGAP32, XPO5, OR10H4, PRDM15, STXBP4, ADCY9, EPB41L1, FKBP8, ATXN3, CMYA5, TCP11, ZNF462, KRT79, FCSK, SRGAP1, BAG6,
SNCAIP, TTPAL, POTEF, HDAC1, KMT5A, BBS12, TAOK2, ACOXL, NACA, ITGAE, RTP2, ZNF586, PLEKHG4, SMTN, KERA, TECR, CNOT1, INO80C, PRSS1, NAT1, SLC6A2, MUC12, ACSBG2, MUC2, HLA-C,
LTN1, SBF2, TRIM40, RAI1, DOLPP1, SEL1L2, SH2D5, FRAS1, EVI5, TP53, DGKZ, ALOXE3, CC2D1B

Set: PCI-38
cell line derived from -666 (Catalogue of Somatic Mutations In Cancer)
